Organism: Caenorhabditis elegans
Source: Alliance of Genome Resources disease annotations
Evidence codes: IEA electronic annotation

Associated genes (13):
- F32H5.1 (Peptidase C1A papain C-terminal domain-containing protein): marker via orthology, IEA based on CTSB (Hsa)
- cpr-3 (Cathepsin B-like cysteine proteinase 3): marker via orthology, IEA based on CTSB (Hsa)
- cpi-1 (Cystatin cpi-1): marker via orthology, IEA based on CST3 (Hsa)
- K08B4.7 (Cystatin): marker via orthology, IEA based on CST3 (Hsa)
- cpr-5 (Cathepsin B-like cysteine proteinase 5): marker via orthology, IEA based on CTSB (Hsa)
- cpi-2 (Cystatin cpi-2): marker via orthology, IEA based on CST3 (Hsa)
- cpr-6 (Cathepsin B-like cysteine proteinase 6): marker via orthology, IEA based on CTSB (Hsa)
- W07B8.4 (Peptidase C1A papain C-terminal domain-containing protein): marker via orthology, IEA based on CTSB (Hsa)
- cpr-4 (Cathepsin B-like cysteine proteinase 4): marker via orthology, IEA based on CTSB (Hsa)
- cpr-2 (Peptidase C1A papain C-terminal domain-containing protein): marker via orthology, IEA based on CTSB (Hsa)
- cpr-9 (Peptidase C1A papain C-terminal domain-containing protein): marker via orthology, IEA based on CTSB (Hsa)
- cpr-1 (Gut-specific cysteine proteinase): marker via orthology, IEA based on CTSB (Hsa)
- cpr-8 (Peptidase C1A papain C-terminal domain-containing protein): marker via orthology, IEA based on CTSB (Hsa)

Disease: Guillain-Barre syndrome
An autoimmune disease of peripheral nervous system that causes body's immune system to attack part of the peripheral nervous system.
Identifier: DOID:12842
Synonyms: acute autoimmune neuropathies; Acute Autoimmune Neuropathy; Acute Infectious Polyneuritis; acute infective polyneuritis; Acute Inflammatory Demyelinating Polyradiculoneuropathy; acute inflammatory demyelinating polyradiculopathy
Parent terms: is a autoimmune disease of peripheral nervous system; is a syndrome; is a polyradiculoneuropathy
